Organism: Homo sapiens
Source: Harmonizome dataset GO Biological Process Annotations 2025
Set type: biological process
Association: gene-biological process associations from curated gene annotations
Measurement: association by literature curation

Genes (94):
RCAN1, NME1, YAP1, OSR2, PRKD1, BMP6, NR4A1, NOD2, OSR1, FGF18, TGFB2, FUT1, EPPK1, PAX2, GPX1, TBX1, NR4A3, TGFB1, PKHD1, VEGFA, TGFA, NLRC3, CDKN2B, B2M, FGF16,
BMP5, ERBB4, IL26, SGPP2, LEP, NR1D1, MAGED1, CDC73, ERBB2, FUT2, DEAF1, DAB2IP, MYC, HPN, FGF10, OVOL2, C5AR1, NKX3-1, GPR15LG, TIE1, MARVELD3, LAMB1, CDKN1C, ZFP36, CDKN1B,
ANGPT1, EREG, RAB33B, LACRT, SFRP1, NME2, FGFR2, ACVRL1, KRT4, IGF1, FGF7, ERBB3, BMP4, NODAL, GDF5, EPB41L4B, LIMS1, EGFR, BAD, EPGN, TINF2, PRKDC, SRSF6, NUPR1, LAMC1,
MCC, DUSP10, SCAND3, UHRF1, TGFBR3, PEX2, ZNF304, SCN5A, CDK6, TCF7L2, SOX9, ZFP36L1, GRN, SIX4, HRAS, AQP11, MTSS1, SFRP2, RUNX3

Gene list: regulation of epithelial cell proliferation
Any process that modulates the frequency, rate or extent of epithelial cell proliferation. (Gene Ontology, GO_0050678)
Link: http://amigo.geneontology.org/amigo/term/GO:0050678
